microRNA set: regulation of chondrocyte differentiation (GO:0032330)
Species: Rattus norvegicus
Database: miEAA, GO Annotations indirect mature

microRNAs (4):
- rno-miR-133a-3p
- rno-miR-133b-3p
- rno-miR-26b-5p
- rno-miR-30c-5p
